Organism: Homo sapiens
Source: miEAA, NPInter mature

microRNAs (1):
hsa-miR-186-3p

microRNA set: MPHOSPH10
